# Microcephaly

Organism: Homo sapiens
Source: Harmonizome dataset DISEASES Curated Gene-Disease Association Evidence Scores 2025
Set type: disease
Association: gene-disease associations by integrating evidence from manual literature curation
Measurement: association by literature curation

OMIM mapping confirmed by DO. [SN]. (Human Disease Ontology, DOID_10907)

Genes (35):
- ZNF335 (zinc finger protein 335)
- ASPM (assembly factor for spindle microtubules)
- CDK5RAP2 (CDK5 regulatory subunit associated protein 2)
- MFSD2A (MFSD2 lysolipid transporter A, lysophospholipid)
- CTU2 (cytosolic thiouridylase subunit 2)
- CDK6 (cyclin dependent kinase 6)
- STIL (STIL centriolar assembly protein)
- CEP135 (centrosomal protein 135)
- NCAPD2 (non-SMC condensin I complex subunit D2)
- NCAPD3 (non-SMC condensin II complex subunit D3)
- PDCD6IP (programmed cell death 6 interacting protein)
- WDR62 (WD repeat domain 62)
- NUP37 (nucleoporin 37)
- TUBGCP4 (tubulin gamma complex component 4)
- QARS1 (glutaminyl-tRNA synthetase 1)
- PRUNE1 (prune exopolyphosphatase 1)
- CEP152 (centrosomal protein 152)
- PNKP (polynucleotide kinase 3'-phosphatase)
- CIT (citron rho-interacting serine/threonine kinase)
- PCDH12 (protocadherin 12)
- BUB1 (BUB1 mitotic checkpoint serine/threonine kinase)
- RRP7A (ribosomal RNA processing 7 homolog A)
- ANKLE2 (ankyrin repeat and LEM domain containing 2)
- PHC1 (polyhomeotic homolog 1)
- LMNB2 (lamin B2)
- LMNB1 (lamin B1)
- WDFY3 (WD repeat and FYVE domain containing 3)
- NCAPH (non-SMC condensin I complex subunit H)
- SASS6 (SAS-6 centriolar assembly protein)
- KIF14 (kinesin family member 14)
- COPB2 (coat protein complex I subunit beta 2)
- TCF4 (transcription factor 4)
- CENPE (centromere protein E)
- MCPH1 (microcephalin 1)
- KNL1 (kinetochore scaffold 1)
